Organism: Macaca mulatta
Source: Gene Ontology annotations
Aspect: biological process
Evidence codes: IEA electronic annotation

Genes annotated directly (2):
- TGFB1 (transforming growth factor beta 1): involved in, IEA
- HAVCR2 (hepatitis A virus cellular receptor 2): involved in, IEA

GO term: negative regulation of natural killer cell mediated cytotoxicity directed against tumor cell target
Any process that stops, prevents, or reduces the frequency, rate, or extent of natural killer cell mediated cytotoxicity directed against tumor cell target.
Identifier: GO:0002859
Synonyms: down regulation of natural killer cell mediated cytotoxicity directed against tumor cell target; down-regulation of natural killer cell mediated cytotoxicity directed against tumor cell target; downregulation of natural killer cell mediated cytotoxicity directed against tumor cell target
Parent terms: is a negative regulation of natural killer cell mediated immune response to tumor cell; is a regulation of natural killer cell mediated cytotoxicity directed against tumor cell target; is a negative regulation of natural killer cell mediated cytotoxicity
Regulates: negatively regulates natural killer cell mediated cytotoxicity directed against tumor cell target
